congenital disorder of glycosylation type II
Homo sapiens, DISEASES (Jensen lab), knowledge channel; confidence from 1 to 5

A congenital disorder of glycosylation that involves malfunctioning trimming or processing of the protein-bound oligosaccharide chain.

Identifier: DOID:0050571
Synonyms: CDG II; CDGII; congenital disorder of glycosylation type 2
Parent terms: is a congenital disorder of glycosylation
Child terms with annotated genes: congenital disorder of glycosylation type IIi (1); congenital disorder of glycosylation type IIm (1)

Genes annotated directly (2):
- COG5 (component of oligomeric golgi complex 5): confidence 5, MedlinePlus
- SLC35A2 (solute carrier family 35 member A2): confidence 5, MedlinePlus
